DR1 human tf ARCHS4 coexpression
Homo sapiens, Enrichr library ARCHS4 TFs Coexp

Set type: genes whose expression correlates most with the named gene across public RNA-seq samples
Resource: http://amp.pharm.mssm.edu/archs4

Genes (299):
GAN, DMAC2L, MBTD1, GPLD1, RP11-628J14.1, LIN54, PIP4K2A, BNIP2, CNR2, TRIM59, ZNF66, RNASEH2B, BRIX1, RAB33B, ZNF121, EIF2S3, NAA15, PGBD4, PCNX2, GPATCH2, SENP2, UBE2B, IBA57, NUGGC, ZNF414,
KRT18P7, PIAS1, MYO3B, RAP2C, PAN3, IRAG2, OMA1, AFMID, PTP4A2, WNT3, ETNK1, EIF3E, SFI1, EIF2S1, SLC25A48, ZNF268, BRWD1, WASHC4, ERCC6L, WDR43, DEPDC1, ZNF101, PDE11A, TIAL1, ALG14,
AGPS, NAA25, DCUN1D1, AMD1, MMS22L, SAR1A, METTL2A, PCBD2, MOB4, PAG1, ZNF688, ELL3, C6orf62, BCDIN3D, TRAPPC3L, MIDEAS, HMMR, UBE2N, BUB1B, SRP9, AC008686.1, TMEM209, NOG, PTEN, CNOT7,
LYPD4, ZNF426, LIN7C, GPR35, WDR76, HTATSF1P1, DCLRE1A, BARD1, NOP58, GANC, RHD, TMED8, SHCBP1, STRN3, CCDC18, RICTOR, TTK, KIF11, NUP155, CAND1, CACUL1, SPATA17, NPFFR1, UBE2W, HELB,
PDGFA, DCP2, NUP43, SIKE1, SUZ12P1, TSLIG1, DNAJB14, WDR75, AICDA, SRSF10, KRT8P34, SEC22B, MRPL42, TOR1AIP2, LRRC37A, ZNF320, SMAD2, CTC-209L16.1, UBTFL11, GDAP2, UBE2G1, STXBP3, FAM76A, AEBP2, GPR85,
CAPZA2, GCM1, RP11-43P5.1, LBR, TMTC3, HYCC2, SERPINA9, GNAI3, SLC35F2, HNRNPH1, MDM4, LYRM7, SYDE2, KIF23, DENR, GCSAM, ABC7-42418200C9.1, SETMAR, FMR1, MIER1, CEP135, INTS6, SOCS5P2, ZNF714, CCNB1,
PPM1N, FBXO48, PCNP, DCUN1D3, NMD3, ZFAND4, MARVELD2, PPP6R3, RPS3AP46, SUZ12, NPAT, SKA1, CDKN3, RIT1, PPP2R5C, DAPP1, MTHFD2, KRR1, RP11-64D22.1, LLPH, STX8P1, RSKR, RP11-293A21.2, TRIM72, RNF138,
UBTFL9, PRIM2, PRPF40A, RP11-777F6.3, MEMO1, SULT1A1, TBL1XR1, ARF6, RRP15, ZNF70, TMEM33, SLC35A3, SHOX, CCNC, ZNF333, RP11-113I24.1, CALM2, RAP1B, STK17B, TTC39C, RPS2P45, MTMR6, WHAMMP2, FAM234B, CNOT6L,
ZNF969P, PIAS2, CHST5, ZSWIM1, RO60, FANCM, NIFKP4, GBP1P1, VDAC1P8, ANP32E, PARVB, CEP43, CTBP2P6, MAD2L1, KLLN, RPL31P33, ZBTB25, RAD51C, BUB3, PARPBP, NIP7, POU2F3, C4orf36, SENP1, NABP1,
MTHFD2P1, H4C15, MOB1A, DNAJB5P1, SLC39A10, CD47, G3BP1, NUP50, RP11-93O17.2, RGS13, RP11-354K4.1, SET, RC3H2, PSMD12, ZBTB8B, HNRNPA1P54, EXOSC6, KCTD9, TMPO, MRPS23, BCL10, ADAM17, IAH1, TFAP4, ING3,
NUDT19, RP5-928E24.4, TLK1, RSRC1, TMX1, ALG10B, SLC25A32, ANKRD10, PCDHB1, ZNF207, LCLAT1, TIMM50, SENP5, BAG4, PTGIR, STMP1, SUMO2, SERAC1, SMU1, SLC30A7, SKIL, CASP2, TSPYL1, EIF4E, BROX,
STYX, THAP5, HMGB1, RAD52, RP11-346C16.1, TRA2A, RPL7P57, BPNT1, HMGN1P14, CSNK1A1, CAPZA1, ASB3, MIX23, NOCT, DNTTIP2, PHC3, ECT2, VCPKMT, MTAP, MZT1, GPR83, MMACHC, UBE2J1, RABGAP1L
